Organism: Homo sapiens
Source: Harmonizome dataset GO Biological Process Annotations 2015
Set type: biological process

Genes (63):
RGS7, CCL5, RGS2, ARRB2, PLEK, RGSL1, AXIN2, DRD2, KLK14, ARHGEF11, RGS5, SNX14, GRK1, SNX25, GRK2, NOS1, RGS20, CRY1, CXCL8, RGS1, ARHGEF1, BECN2, GRK7, MGRN1, ADRB3,
RGS3, PALM, AXIN1, RPGRIP1L, RGS17, SNX13, GRK4, SNCA, RPH3AL, RGS14, ADA, GRM5, GRK3, RGS22, GIPR, RGS21, RGS4, RGS12, ARHGEF12, BICD1, GRK5, RGS18, RGS11, RGS16, GRK6,
RGS10, ADRB2, DRD3, RGS19, GPRASP1, RGS6, ADRA2A, RGS13, ATP2B4, RGS8, RGS9, AKAP10, MYH9

Gene list: negative regulation of g-protein coupled receptor protein signaling pathway
Any process that stops, prevents, or reduces the frequency, rate or extent of G-protein coupled receptor protein signaling pathway activity. (Gene Ontology, GO_0045744)
Link: http://amigo.geneontology.org/amigo/term/GO:0045744
